Organism: Bos taurus
Source: Gene Ontology annotations
Aspect: molecular function
Evidence codes: IBA biological aspect of ancestor

Genes annotated directly (1):
- MET (MET proto-oncogene, receptor tyrosine kinase): enables, IBA

GO term: hepatocyte growth factor receptor activity
Combining with hepatocyte growth factor receptor ligand and transmitting the signal across the plasma membrane to initiate a change in cell activity.
Identifier: GO:0005008
Synonyms: hepatocyte growth factor-activated receptor activity; HGF receptor activity; HGF-activated receptor activity
Parent terms: is a transmembrane receptor protein tyrosine kinase activity
